Gene set: Acute articular rheumatism
Species: Homo sapiens
Database: Enrichr library Rare Diseases AutoRIF ARCHS4 Predictions
Set type: genes associated with a disease
Resource: https://amp.pharm.mssm.edu/geneshot/

Genes (200):
ABCD1, ACAA1, ACSL1, ADAM8, ADGRE2, ADORA2A, AIF1, AMPD3, ANPEP, ANXA11, AOAH, AP5B1, APOBR, AQP9, ARAP1, ARHGAP27, ARHGAP4, ARPC1B, ARRB2, ARSA, BCL3, C1QA, C1QC, C2, C3AR1,
C5AR1, CASP5, CCR1, CCR5, CCRL2, CD14, CD163, CD274, CD4, CD40, CD53, CD68, CEBPB, CREG1, CTDSP1, CTSH, CTSS, CTSZ, CXCL16, CYBA, CYTH1, CYTH4, DHX58, EFHD2, EHBP1L1,
EHD1, ELF4, ELL, EMILIN2, FCER1G, FCGRT, FERMT3, FGR, FLVCR2, FMNL1, FURIN, GAK, GBP2, GMIP, GNAI2, GPR84, GPSM3, GRAMD1A, GRN, HCK, HCLS1, HELZ2, HLA-A, HLA-B, HLA-DPB1,
HLA-DRB1, HLA-E, ICAM1, IFI30, IFI35, IFNGR2, IL10RA, IL4R, IL6R, IRF1, IRF5, IRF7, IRF9, ITGAX, KCNQ1, LAP3, LAPTM5, LCP2, LGALS9, LILRA6, LILRB1, LILRB2, LILRB3, LILRB4, LITAF,
LRG1, LSP1, LYN, MAN2B1, MAP2K3, MAP3K11, MAPKAPK2, MGAT1, MMP19, MOB3C, MPEG1, MSC, MVP, MX2, MYD88, MYO1G, MYO9B, NADK, NCF1, NCF1C, NCF2, NFKB1, NFKB2, NFKBIE, NINJ1,
NOD2, NPL, NUCB1, OAS1, OGFR, OSCAR, PARP10, PARP12, PFKFB3, PIK3AP1, PIK3R5, PILRA, PIM3, PLAUR, PLEKHO1, PLEKHO2, PML, PPP1R18, PRKCD, PSAP, PTAFR, PTPN6, RELB, RHOG, RIN3,
RNF19B, RPS6KA1, SBNO2, SECTM1, SH3BP1, SHFL, SIGLEC1, SIGLEC9, SIRPA, SLAMF7, SLC15A3, SLC2A6, SLC43A2, SLC7A7, SOCS3, SPHK1, SPI1, SQOR, SRC, STAT5A, STAT6, STK40, STX11, STXBP2, TAP1,
TBXAS1, TCIRG1, TGFB1, THEMIS2, TICAM1, TLR2, TLR8, TMBIM1, TMEM127, TNFAIP2, TNFRSF14, TNFRSF1B, TNFSF13, TNIP1, TOM1, TPP1, TRAF1, TRIM25, TYMP, TYROBP, UNC93B1, VASP, VAV1, WAS, ZC3H12A
